Organism: Homo sapiens
Source: ChEA3 tissue library, circulatory
Content: genes co-expressed with the factor in samples of this tissue

Co-expressed genes (300):
RP11-1023L17.1, ZNF33A, SCAF11, SMIM8, BAZ2B, TMC2, N4BP2L2, GALR1, INO80D, EYS, ZFP14, RP11-153M7.3, ZNF518A, ZNF708, PGBD2, SREK1, CRLF3, RPAP2, ZNF675, ANKRD36BP2, BLOC1S6, CYB5R4, TEX35, GNAL, SPATA6L,
AKR1B15, ARHGAP15, TRAPPC3L, NIPBL, RFX3, PLG, ODF2L, SYNE2, MTRFR, USP15, ABO, UNC80, KPNA5, OLA1P3, RP11-124L9.2, FAM241A, SHPRH, NOPCHAP1, ALG13, IL16, NEDD4, ZNF37A, CD302, CEP85L, ATF7IP,
RP11-646I6.3, MED28, DLEU1, CFLAR, RP11-308D16.2, SCG3, PHC3, RNF138, SLFN12L, PARP11, DDHD1, HELB, POU5F2, TIGD1, CCDC125, FRA10AC1, AKAP9, NPAP1, GCSAML, ARID1B, ZNF292, PHIP, BRWD3, POLR1HASP, ZNF280D,
ZNF43, USF3, SIGLEC10, NXNL2, CTD-2554C21.2, MIPOL1, MAK, LCOR, ZBTB37, LINC02898, ZEB2, KLF8, BMS1P1, TUT4, FGF13, ZNF670-ZNF695, NKTR, PARP15, FGD2, SYK, C2CD5, ATP10B, ARID2, EPPIN, ANKLE1,
KYNU, ARHGEF6, TPH2, KAT2B, GPR18, ADH4, AP002962.1, NCOR1, AC073333.1, AL023806.1, ROCK1, ASB4, OXNAD1, IKZF3, HTN1, KCNB1, TTC34, MARCHF1, UBN2, ZBTB44, SOS2, PAPOLA, C12orf76, ACSM2A, SERPINA10,
CARINH, CLN5, SGK3, NCKAP1L, GOLGA2P5, SFT2D2, CYSLTR1, LHFPL5, ZNF445, PARVG, XRCC2, KLRD1, STK33, LYST, GPATCH2L, RNPC3, BCL2, ZNF283, MBD5, LNPEP, IGFL4, ACSM2B, SIDT1, ZNF480, CCDC171,
BPTF, CASP8AP2, DMTF1, B4GALNT2, ZNF207, RP11-453N18.1, NPIPB4, ZNF347, ZNF506, ZNF37BP, AC008072.1, VNN3P, ERVW-1, EFCAB13, REL, KIAA1328, ACSBG1, PCDHA4, ZNF793, TMEM45A, ZNF562, ASH1L, ZNF471, HOOK3, CCDC122,
ADGRG2, NPAT, EFCAB5, ORC4, UTS2B, ZNF154, AL136097.1, CLEC4E, REV3L, KMT2C, NFAT5, C2orf92, PPP5D1P, APOL4, SMCHD1, DGCR5, GOLGA2P11, AP3B2, CHORDC1, RP11-231N9.1, CMKLR1, ZNF83, DYNAP, RP11-526A4.1, TRDMT1,
NAIP, CYP46A1, GLIPR1L2, ZC3H11D, MPEG1, AGO3, SMG1, SCLT1, GLB1L3, NFX1, CALB1, BCLAF1, TC2N, RP11-124L9.1, ADGRE2, NUDT16L2P, GADL1, RASEF, SPTLC3, PLXNC1, NIBAN3, ZNF791, MTO1, WDPCP, CFAP69,
ZNF233, RP11-33B1.1, ZNF431, ATAD2B, MTND4P7, L2HGDH, DHX36, DELEC1, CCDC169, NKAPP1, ITK, PFN1P2, ACBD7, SHOC1, TBC1D8B, ZNF100, B3GAT1, CLLU1, IL10RA, MBNL3, CCNT2, FAM47E, ZNF721, ZNF440, FAM13C,
OPHN1, INTU, PNISR, HLA-L, ATP9B, ZNF235, FRK, ZDHHC15, MTATP6P11, CCDC30, ZSCAN30, C4orf36, RP11-386I23.1, ZNF678, GPR82, ZNF680, RP11-226E21.4, RP11-9J18.1, FCRL1, CCP110, ZNF546, PIAS1, SOX5, RP11-203I2.2, TEX9,
RP11-749H20.3, RCOR3, ZNF429, MYO1F, RP11-484L7.2, CSF3R, KANSL1, KDM7A, KANSL1L, SCART1, CENPC, ATP8A1, RP11-848G14.5, GRK3, TSHZ2, TET2, ATXN7, SMAD2, ABCA5, CTD-2311M21.2, FCHO2, LDLRAD4, ATRX, MKLN1, FNTA

Transcription factor: ZNF107 (zinc finger protein 107)
